larval lymph gland hemopoiesis (GO:0035167)
Drosophila melanogaster, FlyEnrichr library GO Biological Process 2018

Set type: genes annotated to a Gene Ontology biological process

Genes (33):
CG4036, Nup98-96, asrij, Rrp40, mRpL53, Stat92E, Zif, wg, Gale, lola, srp, lolal, hop, ush, bip1, Adgf-A, heix, Tnpo, stwl, Gmppb, E2f1, Noa36, ocm, RpS8, fsd,
CG8149, Ser, Syx5, GlyRS, Ctps, Pvr, N, CG33155
